Organism: Bos taurus
Source: Gene Ontology annotations
Aspect: cellular component
Evidence codes: IEA electronic annotation

Genes annotated directly (1):
- NUP214 (nucleoporin 214): located in, IEA

GO term: cytoplasmic side of nuclear pore
The side of the nuclear pore complex (NPC) that faces the cytoplasm.
Identifier: GO:1990876
Synonyms: cytoplasmic side of NPC; cytoplasmic side of nuclear pore complex; cytoplasmic side of nucleopore
Parent terms: is a cellular anatomical structure; part of nuclear pore
